Organism: Homo sapiens
Source: Enrichr library Rummagene signatures
Set type: gene sets mined from supplementary tables of open-access papers
Resource: https://rummagene.com/

Labelled up (818):
ADGRE2, H4C14, DNTTIP1, SLC44A2, IL1R2, RTN3, H3C15, PRKDC, LY96, RAB36, BCAS3, FUZ, MTHFS, DENND5A, KIAA0825, NPTN, ALDH2, CAMK1D, LIN7A, CASP5, TLE4, ISY1, GALNT14, PGS1, MAST3,
ELMO2, H4C16, SLC31A2, MACIR, CRISP3, ANKRD28, DDX59, H3C13, MXD1, CHMP2A, APMAP, KCNJ15, RBPJ, ZBTB7B, XRN1, ZNF506, NIBAN1, H4C1, GBA1, PCNX1, LILRA3, TNFRSF10D, NDEL1, IMPA2, SIPA1L2,
SORL1, TBC1D15, RBM47, PDZD8, MBP, WLS, CMTM2, YTHDC1, NME8, LAMTOR3, GCA, ZNF267, LONRF1, PRKAR1A, HSDL2, KAT8, CALCOCO1, MOB3A, TBC1D1, FAM53C, E2F3, BTBD10, ARMC2, SCN9A, TREML2,
ABHD3, UIMC1, SIRPB1, EPS15L1, SPAG9, SEMA4A, STXBP3, JADE1, CEMIP2, ARFIP1, IL6R, BCL6, PGLYRP1, CDKL5, NLRC4, ARID4A, PTAFR, PHAF1, MAPK14, NPEPPS, SFXN5, OSBPL9, ASPH, TSNAX, ENTPD1,
TRIM38, SNX11, KLHL8, CNEP1R1, MTMR3, F2RL1, STK3, SLC36A1, RPS6KA1, BASP1, SERPINB1, GLT1D1, ACSL1, SPAST, PPP4R1, BAZ2B, LILRB1, IL1R1, APH1B, DNAJB6, FUT7, SLC24A4, ADAR, CAMKK2, RESF1,
ORAI2, TMX4, AVL9, NEDD9, DGAT2, AHCTF1, SH3GLB1, ATXN1, IL17RA, PSENEN, P2RX1, SLC9A8, CIRSR, SERPINA1, ATG2A, APLP2, CR1L, TMCC1, CYP27A1, APOBR, NLRP1, CLTC, CLEC12A, C5AR1, SPATA6,
COL9A3, COP1, LRFN1, NDUFB1, ARG1, TUBA1C, H4C8, NT5C2, GNG10, GAB2, CD14, TLR6, KBTBD7, PPM1F, AMD1, ADGRG3, MEGF9, VPS39, SRP54, HNRNPH2, TDP2, SUSD6, MANSC1, ADNP2, FGR,
GNG2, RP2, PGK1, RASGRP4, FBXL5, MTERF1, TUBA4A, NSUN7, POLD3, RNPEP, TNFRSF9, TRIQK, ATP6V0B, H4C2, TRMO, RASSF3, H4C5, RAF1, ARHGAP19, DNAAF11, NIN, SPOPL, ETS2, AQP9, MTX1,
LILRA1, DYSF, HEBP2, SOS2, DOCK4, KATNBL1, MCTP1, TRIM24, RUBCNL, AOAH, RMI1, IQGAP1, NPL, PGD, FHIP2A, XRCC4, CYSTM1, XPO6, BLZF1, SLC71A2, KRT23, TPK1, YIPF4, SEC14L1, UPF1,
MPP7, H4C6, ARSG, ARRDC4, SPI1, MARK2, GPCPD1, GKAP1, TSC22D3, SLC43A2, PTGS2, PFKFB2, TIAM2, BIN3, DOCK5, ACP3, F11R, SPTLC2, CYB5R4, CNOT7, S100A8, MBOAT7, FGD4, IFNGR1, NABP1,
CSGALNACT1, GPR160, CYRIA, ZFYVE16, CNTNAP3C, IFRD1, KIAA0753, NMNAT1, REPS2, S100A9, CDK19, HYCC2, CMTM6, KATNIP, PISD, ERN1, ERGIC1, SCAP, CCPG1, NDUFB3, H4C9, IRF2, PTS, HERC4, LILRA4,
LITAF, NFAM1, PDK3, DENND3, SGK1, BBIP1, NUAK2, WSB1, HAUS4, FBXL20, TXNDC12, TRANK1, SLC49A4, RNF144B, MCM9, SYNJ1, LY75-CD302, SLC11A1, CSAD, CYTIP, H4C3, RICTOR, RAB21, DAPK2, EAPP,
FAR1, SNX16, STAM2, TSPAN14, IFNAR1, ST6GALNAC2, MDM2, CHST15, EGLN1, ZNF438, ECHDC3, CPSF7, PHC2, IRS2, PELI2, PTTG1, RNF24, KBTBD2, HSPBAP1, GAB4, PLPPR2, SSH2, STEAP4, CYBC1, DDX3X,
DHRS13, ACSL4, RSPH14, TMEM71, IL10RB, ZBTB34, CREB5, ALOX5, LPGAT1, ATP6V1B2, APOBEC3G, CCDC125, PLBD1, ACOX1, MSRB2, NFIL3, RAP1A, MCTP2, TBX15, CEP19, SBNO2, KCNJ2, EFHC1, ADGRE5, AGTPBP1,
LILRB5, ZBTB18, NQO2, ARMH2, GNAQ, SLMAP, QPCT, DAAM2, APOL2, TPCN2, NMI, SLC37A3, H3C14, PIGX, RIT1, CEP43, CYTH4, DNAJB5, DPY19L3, PIGB, ZZEF1, PLXNA2, GPAT3, TIPARP, CAPZA2,
KIF1B, CYTH1, CXCR1, TBL1X, SEC61A2, TUBA1A, RAC2, TCAIM, SH2B2, ANPEP, PLAUR, INKA2, CHMP3, MTM1, KLHL2, HSPA1A, ITSN2, WAS, SCLT1, CPQ, TLR1, APOBEC3B, SLC9D1, CXCR2, GMIP,
MAK, STAG2, NEK11, CWC25, TIMP1, APOBEC3D, IFNK, HK3, ORM1, MLF2, LILRA5, VNN1, PADI2, PPP3CA, KAT6A, STX11, AP3S1, CPD, CDK7, ELF2, PSD4, CYP4F3, CKAP4, DLEC1, ATG7,
GTF2B, PPP1R3B, TMEM216, ST3GAL4, CDC42EP3, LRRC25, MTARC1, APOL1, DOK3, NRDC, MINDY1, SOD2, IGF1R, SAT1, CASS4, ZNF722, LSMEM1, TPST1, SIRPG, TACC3, GBE1, UBE2W, ABHD5, STXBP5, CDH23,
NCF1, IL18R1, IRF1, CR1, TNFRSF10C, KDM3A, IRF2BPL, MCU, NUDT5, PJA2, SLC19A1, CTBS, ANKRD13A, APOBEC3F, WDR48, HMGB2, TNFRSF10B, NOTCH2, SLC26A8, SLC2A14, AKAP10, TM6SF1, HIPK3, CD55, CSGALNACT2,
CCNJL, RNF141, TRPM6, VSIR, KLF5, TREM1, AMACR, FAR2, RAB31, H4C12, RPS6KA5, TMCC3, MYADM, B3GNT8, FCHO2, LRRFIP1, VPS8, LILRB2, MSL1, ANXA3, BCL2A1, MVP, PUS10, LY75, MICU1,
TNFRSF10A, MAP2K4, B4GALT5, ST6GALNAC3, POR, CLEC12B, AGTRAP, JAK1, TNFSF14, CLEC4E, SKAP2, GABARAPL3, THEMIS2, ARPC1B, IVNS1ABP, RHOA, C5AR2, MED31, DGLUCY, PREX1, ANO10, TP53INP1, LRRK2, IL13RA1, AMN1,
STAT5B, RILPL2, EFHC2, UGP2, HBP1, PPIF, TMEM45B, TBXAS1, LIMK2, THOC5, HRH2, FPR1, SIRPD, IGF2R, ELF4, NCF1B, MCEMP1, FLT3, SUPT20H, TMEM91, NUP50, TLR8, ITGA5, ST3GAL6, MGST2,
F5, TAF7, EEPD1, SMAP2, GPX3, RALGAPA2, MAN2A2, CASP4, SPRY3, ELAPOR1, JPT1, DPYD, LYST, ING3, RAPGEF2, BOD1L1, DUSP1, ELMO1, PFKFB3, ATP2B4, CTSC, ATP6V1C1, CFAP45, JUNB, FLOT2,
GABARAPL1, MGAM, GOLGB1, TBL1Y, UBN1, GTPBP1, ZNF106, SLC35E3, FBXO33, GPR141, MEFV, ARHGAP26, ACTN1, KIF27, OSGIN2, EPS15, RNF103-CHMP3, KCNE1, FCGR3A, OGA, SLC8A1, DRAM1, GRN, GAS7, LRG1,
PLCG2, EPHB1, DMXL2, PPT1, MPZL1, TMEM38A, LCP1, C1RL, NBN, P2RY13, PLXNC1, MKNK1, PROK2, OS9, PLEKHG3, PHF12, STAT6, PXN, ZNF486, IL1B, ADAM17, VMP1, TRIOBP, LILRA2, BEST1,
KDM4B, SLC15A4, ERLIN1, BMX, CDA, RNF122, PTPN12, KIAA0232, FBXO38, H4C15, NUMB, CACNA2D4, NFYC, RBM5, TBC1D14, KLHL21, TLR5, IMPDH1, RFX2, CSNK1D, MYH9, RELL1, H4C13, SECTM1, MGAM2,
GRAMD1C, OSBPL8, MMP25, DERL2, SNX27, RNF149, PPP1R12B, TAGLN2, ACSS2, IL1RAP, IL1RN, SLC2A3, CNTNAP3, ITGB2, RNASEL, CD93, DNAJC3, GRAMD1A, IQSEC1, FFAR2, MOSPD2, TXN, VPS37C, SULT1B1, MAN1A1,
CRISPLD2, TRAPPC2, SLU7, CYRIB, ZFP36, HERC3, ZNF735, UBXN2B, KDM5B, ACVR1B, JMJD1C, BRCA1, CFLAR, APOBEC3H, CAMKK1, ABHD4, PYGL, ABTB1, PTTG3P, PTPRE, HEATR5A, WDFY3, SNX10, ITGAX, SLC16A3,
ORM2, B3GNT5, ALOX5AP, PNPLA1, CHIC2, NFKBIA, HCK, LPCAT3, H4C4, STX3, UBA1, HCLS1, VIM, CSF2RA, MYD88, H4C11, ROPN1L, PTPRJ, RPGR, PTPN6, IRAK3, MUL1, MME, BUD31, TLR2,
ZNF679, PILRB, SLA, SLC22A15, PLXDC2, PACSIN2, CNTNAP3B, RAB3D, SRPK1, CHSY1, CARD6, ALPL, TMEM140, FLOT1, CEBPD, EPB41L5, ASAH1, NADK, ARL11, FBXL13, UBR2, MSRA, PYCARD, RAB11FIP4, RTF2,
ALPK1, LILRA6, LTB4R, PTTG2, ITPK1, LIPN, SPATA1, EXOC1, NRBF2, SORT1, FCER1G, SYF2, NCF2, FNIP1, CXCL16, OAZ2, HAL, UBR5, LBR, FKBP5, ISY1-RAB43, SEMA3C, BST1, ATP6V1D, RAB11FIP1,
ANKRD12, HIVEP1, MMP9, FCGR3B, ECE1, GMFG, TMEM234, LYVE1, RALB, SVIL, LXN, TLR4, AGO4, FCGRT, PADI4, ARHGAP9, APAF1, RGS18, NAMPT, SLC7A7, TBK1, FRY, PFKFB4, NLRP12, ZNF281,
SLC45A4, VCPKMT, KCNE3, NCF1C, CLEC4D, USP4, RGS2, G6PD, SNX13, ABCC5, SIPA1L1, MSRB1, TSPAN2, QSOX1, AMPD2, ZEB1, YARS1, SAMTOR

Gene set: PMC9552803-Data Sheet 2.XLSX-up-regulated-Modules
Study: PMC9552803
